Organism: Homo sapiens
Source: Enrichr library Rare Diseases GeneRIF ARCHS4 Predictions
Set type: genes associated with a disease
Resource: https://www.ncbi.nlm.nih.gov/gene/about-generif

Genes (200):
SAMD14, ANO6, TSPAN18, INPP5F, ARHGEF9, PTCRA, GP1BA, P2RY12, ATP1A3, ARHGEF12, DDX11L9, EHD3, PPFIA2, KIF3C, DNM3, ARHGAP35, MAP2, RAB27B, MPIG6B, SPX, DDX11L10, SEPTIN3, GSK3B, TUBA8, LINGO1,
NLGN2, TUBA1A, ATCAY, MTCL2, TRBV7-5, KIF21B, GSTA6P, LIMS1, LY6G6F, DYNC1H1, GP9, NFASC, RGS18, DAPP1, ELAVL3, SPTAN1, L1CAM, RUFY3, LRRC37A, AKAP19, AGAP1, DPYSL3, NYAP1, CD226, PPP3R1,
PTGS1, ITGB3, TNPO2, NCBP2L, PRKAR2B, KIF2A, RNF11, RBFOX2, E2F6P4, FRMD3, NLK, RIMS3, KIF28P, DYNLL2, MYT1, KAT6A, RP3-403A15.5, ANK2, CXCR2P1, RAB6B, NMNAT2, EPB41L1, FAM131B, MAP6, MAP3K7CL,
NRXN2, GNAZ, MAP3K9, ATP9A, HERC1, TMOD2, CEP170, PLXNA4, KIF1A, DOCK3, KIDINS220, RP11-1180F24.1, GP6, BEND2, CABP5, GLYATL1P1, KALRN, B3GAT1, TREML1, OGA, CAVIN2, TMEM40, GRAP2, YWHAG, PTP4A2P2,
PPBPP2, RP11-578F21.9, FO538757.2, CDKL1, H3C10, GNAO1, SH3BGRL2, PTPRS, PTPRD, SYT11, MMD, NCAM1, CPNE5, SNN, RAB3A, PF4V1, CLEC1B, BSN, KIF5C, XK, TRIM40, GNB1, MTPN, DCLK1, CELF3,
KLF7, CELF5, AKT3, HECTD4, MADD, PARP6, MAP1B, ST8SIA2, MAPT, NOVA2, SCGB1C1, SHC3, NEDD4L, NSG2, FAM168A, RPL23AP7, DOK6, SNAP91, CLASP2, KCNQ3, PANK3, ZNF185, FAXDC2, SYNGAP1, MORC1,
STMN2, GDI1, ARHGAP21, MLH3, PKHD1L1, PPM1L, NAT8B, ZBTB18, CALM3, CELSR3, XPR1, CADM2, NACAD, MFAP3L, ELOVL7, IL9, EFR3B, KLC1, PF4, WHAMMP2, SELP, SLFN14, PGRMC1, ACRBP, AQP10,
DDX11L1, EIF4G3, RUFY1, SDC3, KIF1B, DPYSL2, PRRC2B, ENKUR, SCGB1C2, HERC2, CLASP1, CMTM5, CRMP1, SMIM5, CFAP161, MAX, ALOX12, GRIA2, H2AC6, CAMSAP1, PPBP, DDX11L2, CDK5R1, KCNQ2, SBK1

Gene set: Familial band heterotopia
